Organism: Homo sapiens
Source: Probes & Drugs

Targets (61):
- MELK (maternal embryonic leucine zipper kinase): biochemical pActivity 5.24
- CSNK1E (casein kinase 1 epsilon): biochemical pActivity 5.92
- LRRK2 (leucine rich repeat kinase 2): biochemical pActivity 5.6
- RIOK2 (RIO kinase 2): biochemical pActivity 6.17
- PIK3CG (phosphatidylinositol-4,5-bisphosphate 3-kinase catalytic subunit gamma): inhibitor; biochemical pActivity 7.25; cellular pActivity 7.95
- PLK4 (polo like kinase 4): biochemical pActivity 5.58
- CDK16 (cyclin dependent kinase 16): biochemical pActivity 5.96
- DYRK1B (dual specificity tyrosine phosphorylation regulated kinase 1B): biochemical pActivity 5.42
- AAK1 (AP2 associated kinase 1): biochemical pActivity 5.04
- MAPK10 (mitogen-activated protein kinase 10): biochemical pActivity 6.25
- RPS6KA6 (ribosomal protein S6 kinase A6): biochemical pActivity 5.27
- PIK3CB (phosphatidylinositol-4,5-bisphosphate 3-kinase catalytic subunit beta): inhibitor; biochemical pActivity 7.32; cellular pActivity 7.77
- ABCB11 (ATP binding cassette subfamily B member 11): cellular pActivity 4.82
- ABCC4 (ATP binding cassette subfamily C member 4 (PEL blood group)): cellular pActivity 5.57
- PIK3C2G (phosphatidylinositol-4-phosphate 3-kinase catalytic subunit type 2 gamma): biochemical pActivity 6.52
- PIK3R2 (phosphoinositide-3-kinase regulatory subunit 2): biochemical pActivity 7.15
- CLK1 (CDC like kinase 1): biochemical pActivity 5.96
- CLK2 (CDC like kinase 2): biochemical pActivity 6.22
- TTK (TTK protein kinase): biochemical pActivity 5.37
- CDK18 (cyclin dependent kinase 18): biochemical pActivity 5.34
- FLT3 (fms related receptor tyrosine kinase 3): biochemical pActivity 5.66
- PIK3CD (phosphatidylinositol-4,5-bisphosphate 3-kinase catalytic subunit delta): inhibitor; biochemical pActivity 8.66; cellular pActivity 8.02
- STK16 (serine/threonine kinase 16): biochemical pActivity 5.96
- KCNH2 (potassium voltage-gated channel subfamily H member 2): biochemical pActivity 4.19; cellular pActivity 4.19
- PIK3C2B (phosphatidylinositol-4-phosphate 3-kinase catalytic subunit type 2 beta): biochemical pActivity 6.23
- CILK1 (ciliogenesis associated kinase 1): biochemical pActivity 5.03
- CAMK1 (calcium/calmodulin dependent protein kinase I): biochemical pActivity 5.33
- CDK7 (cyclin dependent kinase 7): biochemical pActivity 5.4
- CLK4 (CDC like kinase 4): biochemical pActivity 5.91
- MAP3K19 (mitogen-activated protein kinase kinase kinase 19): biochemical pActivity 5.4
- PIK3C2A (phosphatidylinositol-4-phosphate 3-kinase catalytic subunit type 2 alpha): biochemical pActivity 5.22
- MAPK8 (mitogen-activated protein kinase 8): biochemical pActivity 5.81
- GAK (cyclin G associated kinase): biochemical pActivity 5.57
- PIK3CA (phosphatidylinositol-4,5-bisphosphate 3-kinase catalytic subunit alpha): biochemical pActivity 7.74; cellular pActivity 7.72
- CSNK2A2 (casein kinase 2 alpha 2): biochemical pActivity 5.54
- NQO2 (N-ribosyldihydronicotinamide:quinone dehydrogenase 2): biochemical pActivity 5.99
- TYK2 (tyrosine kinase 2): biochemical pActivity 5.75
- HIPK4 (homeodomain interacting protein kinase 4): biochemical pActivity 5.3
- PIK3C3 (phosphatidylinositol 3-kinase catalytic subunit type 3): biochemical pActivity 5.55
- EPHB6 (EPH receptor B6): biochemical pActivity 5.8
- MAPK9 (mitogen-activated protein kinase 9): biochemical pActivity 5.75
- CSNK1D (casein kinase 1 delta): biochemical pActivity 5.92
- DAPK1 (death associated protein kinase 1): biochemical pActivity 5.4
- MTOR (mechanistic target of rapamycin kinase): biochemical pActivity 6.34; cellular pActivity 6.56
- HIPK3 (homeodomain interacting protein kinase 3): biochemical pActivity 6.22
- AKT1 (AKT serine/threonine kinase 1): cellular pActivity 7.43
- RPS6KA3 (ribosomal protein S6 kinase A3): biochemical pActivity 5.52
- PRKDC (protein kinase, DNA-activated, catalytic subunit): biochemical pActivity 5.9
- HIPK1 (homeodomain interacting protein kinase 1): biochemical pActivity 5.96
- PIK3R1 (phosphoinositide-3-kinase regulatory subunit 1): biochemical pActivity 7.74; cellular pActivity 7.72
- NTRK1 (neurotrophic receptor tyrosine kinase 1): biochemical pActivity 5.54
- PI4KB (phosphatidylinositol 4-kinase beta): biochemical pActivity 4.4
- DAPK3 (death associated protein kinase 3): biochemical pActivity 5.75
- DYRK2 (dual specificity tyrosine phosphorylation regulated kinase 2): biochemical pActivity 5.12
- JAK1 (Janus kinase 1): biochemical pActivity 6.37
- MYLK4 (myosin light chain kinase family member 4): biochemical pActivity 6.11
- PIK3R5 (phosphoinositide-3-kinase regulatory subunit 5): biochemical pActivity 6.93
- CAMK1G (calcium/calmodulin dependent protein kinase IG): biochemical pActivity 5.17
- HIPK2 (homeodomain interacting protein kinase 2): biochemical pActivity 6.28
- PIK3R3 (phosphoinositide-3-kinase regulatory subunit 3): inhibitor; drug target
- IRAK3 (interleukin 1 receptor associated kinase 3): biochemical pActivity 5.77

Compound: PICTILISIB
